GO term: negative regulation of excitatory postsynaptic potential
Species: Mus musculus
Database: Gene Ontology annotations
Description: Any process that prevents the establishment or decreases the extent of the excitatory postsynaptic potential (EPSP) which is a temporary increase in postsynaptic potential due to the flow of positively charged ions into the postsynaptic cell. The flow of ions that causes an EPSP is an excitatory postsynaptic current (EPSC) and makes it easier for the neuron to fire an action potential.
Identifier: GO:0090394
Synonyms: negative regulation of excitatory post-synaptic membrane potential; reduction of excitatory postsynaptic membrane potential
Parent terms: is a negative regulation of biological process; is a modulation of excitatory postsynaptic potential
Regulates: negatively regulates excitatory postsynaptic potential
Child terms with annotated genes: negative regulation of mini excitatory postsynaptic potential (2)
Aspect: biological process
Evidence codes: IBA biological aspect of ancestor; IEA electronic annotation; IMP mutant phenotype; ISO sequence orthology; ISS sequence or structural similarity

Genes annotated directly (10):
- Cbln1 (cerebellin 1 precursor protein): involved in, IEA; ISO
- Celf4 (CUGBP, Elav-like family member 4): acts upstream of or within, IMP (negatively regulates excitatory postsynaptic potential) PMID:21745337
- Lrrk2 (leucine-rich repeat kinase 2): involved in, IMP (occurs in pyramidal neuron; occurs in cerebral cortex) PMID:21307259
- Mtmr2 (myotubularin related protein 2): involved in, ISO; IEA
- Nlgn3 (neuroligin 3): involved in, IMP PMID:21808020
- Nlgn4l (neuroligin 4-like): involved in, ISS
- Prkn (parkin RBR E3 ubiquitin protein ligase): involved in, ISO; IEA
- Pten (phosphatase and tensin homolog): involved in, IMP PMID:21411674; IMP (occurs in dentate gyrus granule cell) PMID:21411674
- S1pr2 (sphingosine-1-phosphate receptor 2): acts upstream of or within, IMP (negatively regulates excitatory postsynaptic potential) PMID:11553273
- Tmem25 (transmembrane protein 25): involved in, IMP PMID:31424425; IBA

Genes annotated directly: involved in, ISO (7):
Eif4a3 Eif4a3l1 Eif4a3l2 Grm5 Plk2 Sv2a Sv2c

Further genes annotated to more specific terms (2):
Elovl4 Syne1
